Organism: Drosophila melanogaster
Source: Gene Ontology annotations
Aspect: biological process
Evidence codes: IMP mutant phenotype

Genes annotated directly (1):
- SPoCk (Secretory Pathway Calcium atpase): involved in, IMP PMID:16609144

GO term: Golgi calcium ion transmembrane transport
A process in which a calcium ion is transported from one side of a Golgi membrane to the other by means of some agent such as a transporter or pore.
Identifier: GO:0061856
Parent terms: is a Golgi calcium ion transport; is a calcium ion transmembrane transport
